Organism: Homo sapiens
Source: Harmonizome dataset KEGG Pathways
Set type: pathway
Association: protein-pathway associations from curated pathways
Measurement: association by literature curation

Genes (10):
DHRS1, ESCO1, DHRSX, DHRS3, DHRS7, NAA80, DHRS2, ESCO2, PNPLA3, SH3GLB1

Set: ethylbenzene degradation
